vesicle coat assembly
Rattus norvegicus, Gene Ontology annotations

A protein coat is added to the vesicle to form the proper shape of the vesicle and to target the vesicle for transport to its destination.

Identifier: GO:0006901
Synonyms: vesicle coating
Parent terms: is a vesicle organization; part of vesicle budding from membrane
Child terms with annotated genes: synaptic vesicle coating (1); Golgi transport vesicle coating (4); COPII vesicle coat assembly (12)
Aspect: biological process
Evidence codes: IEA electronic annotation; ISO sequence orthology

Genes annotated directly (1):
- Ap3d1 (adaptor related protein complex 3 subunit delta 1): involved in, IEA; ISO

Further genes annotated to more specific terms (17):
Arfgap2, Arfgap3, Cltb, Cul3, Gbf1, Klhl12, Lrrk2, Mapk15, Mia3, Pdcd6, Pef1, Preb, Sar1a, Sar1b, Sec16a, Tfg, Tmed9
